RNA exonuclease activity
Homo sapiens, Gene Ontology annotations

Catalysis of the sequential cleavage of mononucleotides from a free 5' or 3' terminus of an RNA molecule.

Identifier: GO:0004532
Synonyms: exoribonuclease activity
Parent terms: is a exonuclease activity; is a RNA nuclease activity
Child terms with annotated genes: RNA exonuclease activity, producing 5'-phosphomonoesters (42)
Aspect: molecular function
Evidence codes: IDA direct assay; IEA electronic annotation; ISS sequence or structural similarity; NAS non-traceable author statement; TAS traceable author statement

Genes annotated directly (5):
- CNOT6 (CCR4-NOT transcription complex subunit 6): enables, IDA PMID:11889047
- CNOT7 (CCR4-NOT transcription complex subunit 7): enables, IDA PMID:19276069
- DCPS (decapping enzyme, scavenger): enables, TAS
- EXOSC10 (exosome component 10): enables, IDA PMID:17174896
- ZC3H12A (zinc finger CCCH-type containing 12A): enables, ISS; IEA

Shown not to apply (9):
- EXOSC1 (exosome component 1): enables, IDA PMID:17174896
- EXOSC2 (exosome component 2)
- EXOSC3 (exosome component 3)
- EXOSC4 (exosome component 4)
- EXOSC5 (exosome component 5)
- EXOSC6 (exosome component 6): enables, IDA PMID:17174896
- EXOSC7 (exosome component 7)
- EXOSC8 (exosome component 8): enables, IDA PMID:17174896
- EXOSC9 (exosome component 9)

Complexes and other annotated entities (6):
- Minor Spliceosomal B-act complex: enables, NAS PMID:33509932
- Minor Spliceosomal Pre-B complex: enables, NAS PMID:38484052
- U4atac/U6atac small nuclear ribonucleoprotein complex: enables, NAS PMID:11971955
- U4atac/U6atac.U5 small nuclear ribonucleoprotein complex: enables, NAS PMID:38484052
- U6 small nuclear ribonucleoprotein complex: enables, NAS PMID:32518066
- U6atac small nuclear ribonucleoprotein complex: enables, NAS PMID:32518066

Further genes annotated to more specific terms (39):
CNOT1, CNOT2, CNOT6L, CNOT8, CPSF3, DCP2, DIS3, DIS3L, DIS3L2, ERI1, ERI2, ERI3, EXD2, EXOSC2, EXOSC3, EXOSC4, EXOSC5, EXOSC7, EXOSC9, HELZ2, ISG20, ISG20L2, MYG1, NOCT, PAN2,
PAN3, PARN, PDE12, PLD3, PLD4, PNLDC1, PNPT1, POLRMT, REXO2, SUPV3L1, TOE1, USB1, XRN1, XRN2
